Gene set: Congenital hemivertebra
Species: Homo sapiens
Database: Enrichr library DisGeNET
Set type: genes associated with a disease
Resource: https://www.disgenet.org

Genes (34):
WNT5A, RAP1A, WNT7A, MBTPS2, TMCO1, DLL3, MESP2, SIX6, WASHC5, ROR2, KDM6A, ATRX, ORC1, EBP, PTCH1, DVL1, B3GLCT, SUFU, PUF60, POR, FANCB, MYH3, FZD2, JAG1, SOX2,
KMT2D, RAP1B, HES7, TBX6, DVL3, PTCH2, IKBKG, GLI3, SON
